Organism: Homo sapiens
Source: miEAA, GO Annotations indirect mature

microRNAs (118):
hsa-miR-873-5p, hsa-miR-6089, hsa-miR-1255a, hsa-miR-548av-5p, hsa-miR-544b, hsa-miR-522-3p, hsa-let-7a-2-3p, hsa-miR-548ah-5p, hsa-miR-4324, hsa-miR-3678-3p, hsa-miR-939-3p, hsa-miR-32-5p, hsa-miR-3200-5p, hsa-miR-324-3p, hsa-miR-6744-5p, hsa-miR-17-5p, hsa-miR-630, hsa-miR-4735-3p, hsa-miR-874-5p, hsa-miR-6720-5p, hsa-miR-8054, hsa-miR-1303, hsa-miR-4727-5p, hsa-miR-302a-5p, hsa-miR-4771,
hsa-miR-486-3p, hsa-miR-1255b-5p, hsa-miR-6738-3p, hsa-miR-3187-5p, hsa-miR-18b-5p, hsa-miR-552-3p, hsa-miR-943, hsa-miR-4649-3p, hsa-miR-4477b, hsa-miR-146b-3p, hsa-miR-4463, hsa-miR-767-5p, hsa-miR-93-5p, hsa-miR-548c-3p, hsa-miR-612, hsa-miR-496, hsa-miR-5008-5p, hsa-miR-4694-3p, hsa-miR-6860, hsa-miR-3200-3p, hsa-miR-363-3p, hsa-miR-367-3p, hsa-miR-508-5p, hsa-miR-3121-3p, hsa-miR-6872-3p,
hsa-miR-1-3p, hsa-miR-4722-5p, hsa-miR-142-3p, hsa-miR-6499-3p, hsa-miR-34a-5p, hsa-let-7g-3p, hsa-miR-101-3p, hsa-miR-500a-3p, hsa-miR-661, hsa-miR-1200, hsa-miR-7976, hsa-miR-106b-5p, hsa-miR-4709-3p, hsa-miR-186-5p, hsa-miR-4699-5p, hsa-miR-3173-5p, hsa-miR-5189-5p, hsa-miR-224-3p, hsa-miR-8060, hsa-miR-4494, hsa-miR-519d-3p, hsa-miR-200a-5p, hsa-miR-196a-3p, hsa-miR-106a-5p, hsa-miR-20a-5p,
hsa-miR-7856-5p, hsa-miR-505-5p, hsa-miR-92b-3p, hsa-miR-4778-5p, hsa-miR-526b-3p, hsa-miR-20b-5p, hsa-miR-1273h-3p, hsa-miR-4796-3p, hsa-miR-18a-5p, hsa-miR-216a-5p, hsa-miR-548k, hsa-miR-7162-3p, hsa-miR-25-3p, hsa-miR-6512-3p, hsa-miR-5001-3p, hsa-miR-4647, hsa-miR-6516-5p, hsa-miR-3609, hsa-miR-1286, hsa-miR-301a-3p, hsa-miR-4426, hsa-miR-4255, hsa-miR-6799-3p, hsa-miR-200b-5p, hsa-miR-1913,
hsa-miR-455-3p, hsa-miR-4682, hsa-miR-7154-5p, hsa-miR-548l, hsa-miR-7703, hsa-miR-1285-3p, hsa-miR-144-3p, hsa-miR-331-3p, hsa-miR-26b-5p, hsa-miR-3675-5p, hsa-miR-6807-5p, hsa-miR-4662b, hsa-miR-4758-3p, hsa-miR-4793-3p, hsa-miR-766-3p, hsa-miR-18a-3p, hsa-miR-16-1-3p, hsa-miR-92a-3p

microRNA set: carbamoyl-phosphate synthase (glutamine-hydrolyzing) activity (GO:0004088)
